NR1H2 (nuclear receptor subfamily 1 group H member 2)
Homo sapiens, TransmiR v3, ChIP-seq

Level 1: binding at a predicted promoter (32):
- hsa-mir-4703
- hsa-mir-1538
- hsa-mir-3193
- hsa-mir-27b
- hsa-mir-4672
- hsa-mir-24-1
- hsa-mir-4663
- hsa-mir-9898
- hsa-mir-6077
- hsa-mir-5093
- hsa-mir-33b
- hsa-mir-5087
- hsa-mir-10396a
- hsa-mir-1305
- hsa-mir-6859-4
- hsa-mir-1276
- hsa-mir-6799
- hsa-mir-23b
- hsa-mir-3614
- hsa-mir-3648-2
- hsa-mir-6081
- hsa-mir-6777
- hsa-mir-7-3
- hsa-mir-4761
- hsa-mir-8078
- hsa-mir-663a
- hsa-mir-26b
- hsa-mir-5088
- hsa-mir-6800
- hsa-mir-6860
- hsa-mir-4530
- hsa-mir-12136

Level 2: binding at a promoter supported by high-throughput data (40):
hsa-mir-648, hsa-mir-6803, hsa-mir-5702, hsa-mir-6766, hsa-mir-1292, hsa-mir-4512, hsa-mir-4506, hsa-mir-3611, hsa-mir-937, hsa-mir-4485, hsa-mir-3153, hsa-mir-6769a, hsa-mir-210, hsa-mir-4457, hsa-mir-6125, hsa-mir-4684, hsa-mir-578, hsa-mir-7106, hsa-mir-766, hsa-mir-6751, hsa-mir-4461, hsa-mir-6802, hsa-mir-2278, hsa-mir-4651, hsa-mir-555,
hsa-mir-4793, hsa-mir-1290, hsa-mir-4695, hsa-mir-6791, hsa-mir-1294, hsa-mir-1289-1, hsa-mir-4749, hsa-mir-5692b, hsa-mir-4755, hsa-mir-4646, hsa-mir-6755, hsa-mir-4750, hsa-mir-641, hsa-mir-6857, hsa-mir-6804
